Phenotype: intermuscular bone
Species: Danio rerio
Database: ZFIN single-gene phenotypes, by affected structure or process
Description: Axial bone which is a segmental ossification that forms in the myoseptum; found in teleosts fishes only.
Identifier: ZFA:0000526
Synonyms: intermuscular bones
Parent terms: is a endochondral bone; part of postcranial axial skeleton
Aspect: zebrafish anatomy

Genes whose perturbation gives this phenotype (3):
- asb15b (ankyrin repeat and SOCS box containing 15b): (decreased amount) asb15b<zf3935/zf3935> ZDB-PUB-240517-7; (increased amount) asb15b<zf3935/zf3935> ZDB-PUB-240517-7; (decreased amount) asb15b<zf3934/zf3934> ZDB-PUB-240517-7; 1 more
- bmp6 (bone morphogenetic protein 6): (absent) bmp6<hj2/hj2> ZDB-PUB-220602-13; (dorsal region absent) bmp6<hj1/hj1> ZDB-PUB-220602-13
- bmp7b (bone morphogenetic protein 7b): (nodular) bmp7b<zf3599/zf3599> ZDB-PUB-220405-18
